# neck

Organism: Homo sapiens
Source: Harmonizome dataset TISSUES Curated Tissue Protein Expression Evidence Scores
Set type: tissue
Association: protein-tissue associations by integrating evidence from manual literature curation
Measurement: association by literature curation

The part of an animal that connects the head with the body. (BRENDA Tissue and Enzyme Source Ontology, BTO_0000420)

Genes (175):
AMY1C, PKMYT1, ATG13, ARHGEF12, LHCGR, MTHFSD, ADRB2, NUDT14, ASCL1, DUOX2, PYCR3, EDEM2, TMX2, PPP1R8, MBOAT4, FZR1, NELFCD, TRIM33, ZCCHC24, KDM8, TCIM, TRIM24, EIF4E2, GDPD5, KIDINS220,
DUOX1, RNF14, ZGPAT, MYOF, PRH1, KLHL12, ZNF619, XPO6, C16orf89, SCGB2A1, GOLGA5, HSD17B12, KLHL27, RNF20, PRH2, AMY1B, AKAP13, RPS6KA1, SNRPB, ELMO3, STATH, ZNF407, TG, FOSB, RUSF1,
IYD, FLNB, SYS1, PARP10, TMEM43, TRIM34, SASH1, MUC1, TRIM56, CST4, SAA1, ARRB2, GJB6, TAF1, ADPRS, TRIM6-TRIM34, SLC5A5, VPS29, PRUNE1, KAT7, MRAP, UBE2Z, AMY1A, SNX15, BMP2K,
ARPC4, ELP3, STOML1, NCOA4, PDE8B, ADCY6, CTSC, MYH14, TSHR, OXGR1, AKAP5, NAA40, CASR, CC2D2A, CDH26, RETSAT, PAM, NAA10, CACNA2D2, SCGB1D1, DUOXA1, CAPS, TKFC, SLC39A1, SYDE2,
NKX2-1, GPR82, DHDDS, MICAL2, TMEM234, LMOD1, RET, SLC25A16, PKIG, MTHFD2, RNF213, SLC35B2, XRCC5, MYCT1, GHDC, SNX11, DEPTOR, MARK4, CDK13, SIGMAR1, SCN9A, DUS3L, TMT1A, MUM1, RREB1,
MYADM, ZNF692, LARP1B, GFRA1, LACRT, SNRPN, KIF9, ZNF665, ZNF385A, CACNA1H, SLC25A10, S100A13, FDCSP, PCM1, SLC26A4, MS4A7, TPO, ZNF525, DUOXA2, PRMT5, ITPKC, ST6GALNAC6, CST2, SAA2, PRXL2B,
ZMAT4, CALCOCO1, ZNF750, BPIFA2, APH1A, NOSTRIN, ACOT11, RANBP17, CALCA, PYROXD2, PNPO, NAA15, PELI3, SYNE3, KCNJ16, SLC6A6, HHIPL2, COMMD5, DTX2, ABCA3, PRKRIP1, SPACA9, CCDC6, GFRA4, HTN3
